Organism: Homo sapiens
Source: Enrichr library GTEx Tissues V8 2023
Set type: genes expressed above or below average in a tissue or tissue sample
Resource: https://gtexportal.org/home/

Up-regulated or higher (100):
- HRC (histidine rich calcium binding protein)
- GSG1L (GSG1 like)
- FABP3 (fatty acid binding protein 3)
- WNK2 (WNK lysine deficient protein kinase 2)
- CIB2 (calcium and integrin binding family member 2)
- TBX20 (T-box transcription factor 20)
- ADAMTSL2 (ADAMTS like 2)
- C17orf107 (chromosome 17 open reading frame 107)
- MYL7 (myosin light chain 7)
- NPPB (natriuretic peptide B)
- RBPMS2 (RNA binding protein, mRNA processing factor 2)
- KCNIP2 (potassium voltage-gated channel interacting protein 2)
- ITGB1BP2 (integrin subunit beta 1 binding protein 2)
- SCN5A (sodium voltage-gated channel alpha subunit 5)
- HCN4 (hyperpolarization activated cyclic nucleotide gated potassium channel 4)
- TMT1B (thiol methyltransferase 1B)
- LAPTM4B (lysosomal protein transmembrane 4 beta)
- ADAMTS7 (ADAM metallopeptidase with thrombospondin type 1 motif 7)
- FITM2 (fat storage inducing transmembrane protein 2)
- NRTN (neurturin)
- NKX2-6 (NK2 homeobox 6)
- PRKAG2 (protein kinase AMP-activated non-catalytic subunit gamma 2)
- SHD (Src homology 2 domain containing transforming protein D)
- KLHL31 (kelch like family member 31)
- HTRA3 (HtrA serine peptidase 3)
- SLC41A1 (solute carrier family 41 member 1)
- NES (nestin)
- CYP2J2 (cytochrome P450 family 2 subfamily J member 2)
- PLA2G5 (phospholipase A2 group V)
- UQCR11 (ubiquinol-cytochrome c reductase, complex III subunit XI)
- COX6B1 (cytochrome c oxidase subunit 6B1)
- VSTM2L (V-set and transmembrane domain containing 2 like)
- RNF207 (ring finger protein 207)
- SBK2 (SH3 domain binding kinase family member 2)
- CHRNE (cholinergic receptor nicotinic epsilon subunit)
- UQCC2 (ubiquinol-cytochrome c reductase complex assembly factor 2)
- NDUFA11 (NADH:ubiquinone oxidoreductase subunit A11)
- RABGAP1L (RAB GTPase activating protein 1 like)
- COLQ (collagen like tail subunit of asymmetric acetylcholinesterase)
- POPDC2 (popeye domain cAMP effector 2)
- BCO2 (beta-carotene oxygenase 2)
- NDUFAB1 (NADH:ubiquinone oxidoreductase subunit AB1)
- OR4F29 (olfactory receptor family 4 subfamily F member 29)
- MYLK3 (myosin light chain kinase 3)
- HHATL (hedgehog acyltransferase like)
- NKX2-5 (NK2 homeobox 5)
- OR10P1 (olfactory receptor family 10 subfamily P member 1)
- TNNI3K (TNNI3 interacting kinase)
- SLC4A3 (solute carrier family 4 member 3)
- SBK3 (SH3 domain binding kinase family member 3)
- UQCRB (ubiquinol-cytochrome c reductase binding protein)
- GJA3 (gap junction protein alpha 3)
- ACTC1 (actin alpha cardiac muscle 1)
- GATA4 (GATA binding protein 4)
- TSPAN18 (tetraspanin 18)
- NEBL (nebulette)
- TNNT2 (troponin T2, cardiac type)
- DKK3 (dickkopf Wnt signaling pathway inhibitor 3)
- HSPB2 (heat shock protein family B (small) member 2)
- CPNE5 (copine 5)
- DHRS7C (dehydrogenase/reductase 7C)
- HSPB3 (heat shock protein family B (small) member 3)
- NMRK2 (nicotinamide riboside kinase 2)
- PAM (peptidylglycine alpha-amidating monooxygenase)
- GJA5 (gap junction protein alpha 5)
- MYOZ2 (myozenin 2)
- HAMP (hepcidin antimicrobial peptide)
- KRABD3 (KRAB domain containing 3)
- PXDNL (peroxidasin like)
- MYBPHL (myosin binding protein H like)
- MYH6 (myosin heavy chain 6)
- NPPA (natriuretic peptide A)
- CASQ2 (calsequestrin 2)
- GRXCR2 (glutaredoxin and cysteine rich domain containing 2)
- FGF12 (fibroblast growth factor 12)
- ASPG (asparaginase)
- PPP1R3G (protein phosphatase 1 regulatory subunit 3G)
- PLPP7 (phospholipid phosphatase 7 (inactive))
- TRIM55 (tripartite motif containing 55)
- ALPK2 (alpha kinase 2)
- RILPL1 (Rab interacting lysosomal protein like 1)
- MYL4 (myosin light chain 4)
- TMEM182 (transmembrane protein 182)
- CSDC2 (cold shock domain containing C2)
- SMAD6 (SMAD family member 6)
- DOK7 (docking protein 7)
- MYBPC3 (myosin binding protein C3)
- C14orf180 (chromosome 14 open reading frame 180)
- NDUFA8 (NADH:ubiquinone oxidoreductase subunit A8)
- RD3L (RD3 like)
- IGSF5 (immunoglobulin superfamily member 5)
- CRIP2 (cysteine rich protein 2)
- SSTR5 (somatostatin receptor 5)
- MTUS2 (microtubule associated scaffold protein 2)
- DAND5 (DAN domain BMP antagonist family member 5)
- CPT1B (carnitine palmitoyltransferase 1B)
- CORIN (corin, serine peptidase)
- BMP10 (bone morphogenetic protein 10)
- TBX5 (T-box transcription factor 5)
- OR8B8 (olfactory receptor family 8 subfamily B member 8)

Gene list: Heart - Atrial Appendage Female 70-79
